CYP21A2 (Homo sapiens): relations recorded in curated interaction databases

CYP21A2 interacts with CDK2 (BIND) [PMID 8560263, 8662825, 9632134, 15469821, 15660127, 15735718 and 1 more]; CDKN1A (BIND) [PMID 8662825, 9632134]; CDKN1B (BIND) [PMID 9632134, 15469821]; CRCT1 (IntAct/BioGRID) [PMID 32296183]; CREB5 (IntAct/BioGRID) [PMID 32296183]; CYSRT1 (IntAct/BioGRID) [PMID 32296183]; EEF1D (IntAct/BioGRID) [PMID 30021884]; FBXW7 (BIND) [PMID 14739463]; HNF4A (BIND) [PMID 14988562]; HOXA1 (IntAct/BioGRID) [PMID 32296183]; HSPD1 (IntAct/BioGRID) [PMID 30021884]; KRTAP1-3 (IntAct/BioGRID) [PMID 32296183]; KRTAP4-2 (IntAct/BioGRID) [PMID 32296183]; KRTAP9-2 (IntAct/BioGRID) [PMID 32296183]; LCE1F (IntAct/BioGRID) [PMID 32296183]; LCE2C (IntAct/BioGRID) [PMID 32296183]; LCE3B (IntAct/BioGRID) [PMID 32296183]; LCE3C (IntAct/BioGRID) [PMID 32296183]; LCE5A (IntAct/BioGRID) [PMID 32296183]; NBPF19 (BioGRID) [PMID 32296183]; NOTCH2NLA (BioGRID) [PMID 32296183]; NOTCH2NLC (IntAct) [PMID 32296183]; NR4A3 (IntAct/BioGRID) [PMID 32296183]; PICK1 (IntAct/BioGRID) [PMID 32296183]; POTEB3 (IntAct/BioGRID) [PMID 32296183].
CYP21A2 interacts with POU4F2 (IntAct/BioGRID) [PMID 32296183].